EGF Signalling Pathway
Homo sapiens, SMPDB, Enrichment Map gene sets

Identifier: SMP0063810

Genes (26):
CSNK2A1, EGF, EGFR, ELK1, FOS, GRB2, HRAS, JAK1, JUN, MAP2K1, MAP2K4, MAP3K1, MAPK3, MAPK8, PLCG1, PRKCA, PRKCB, RAF1, RASA1, SHC1, SOS1, SRF, STAT1, STAT2, STAT3,
STAT6
